Set: Hypoglycemia
Species: Homo sapiens
Database: Enrichr library Jensen DISEASES
Set type: genes associated with a disease
Resource: http://diseases.jensenlab.org/

Genes (74):
- ABCC8 (ATP binding cassette subfamily C member 8)
- ACADM (acyl-CoA dehydrogenase medium chain)
- ACADS (acyl-CoA dehydrogenase short chain)
- ACADVL (acyl-CoA dehydrogenase very long chain)
- AGL (amylo-alpha-1,6-glucosidase and 4-alpha-glucanotransferase)
- ALB (albumin)
- ALDOB (aldolase, fructose-bisphosphate B)
- AVP (arginine vasopressin)
- CPT1A (carnitine palmitoyltransferase 1A)
- CPT2 (carnitine palmitoyltransferase 2)
- CRH (corticotropin releasing hormone)
- DBH (dopamine beta-hydroxylase)
- DEPP1 (DEPP autophagy regulator 1)
- DPP4 (dipeptidyl peptidase 4)
- FAP (fibroblast activation protein alpha)
- FFAR1 (free fatty acid receptor 1)
- FOS (Fos proto-oncogene, AP-1 transcription factor subunit)
- G6PC1 (glucose-6-phosphatase catalytic subunit 1)
- GAST (gastrin)
- GCG (glucagon)
- GCGR (glucagon receptor)
- GCK (glucokinase)
- GH1 (growth hormone 1)
- GHRH (growth hormone releasing hormone)
- GHRL (ghrelin and obestatin prepropeptide)
- GIP (gastric inhibitory polypeptide)
- GLP1R (glucagon like peptide 1 receptor)
- GLS2 (glutaminase 2)
- GLUD1 (glutamate dehydrogenase 1)
- GNRH1 (gonadotropin releasing hormone 1)
- GYS2 (glycogen synthase 2)
- HADH (hydroxyacyl-CoA dehydrogenase)
- HADHA (hydroxyacyl-CoA dehydrogenase trifunctional multienzyme complex subunit alpha)
- HBA1 (hemoglobin subunit alpha 1)
- HBA2 (hemoglobin subunit alpha 2)
- HESX1 (HESX homeobox 1)
- HMGCL (3-hydroxy-3-methylglutaryl-CoA lyase)
- HNF4A (hepatocyte nuclear factor 4 alpha)
- IAPP (islet amyloid polypeptide)
- IGF1 (insulin like growth factor 1)
- IGF2 (insulin like growth factor 2)
- IGFBP1 (insulin like growth factor binding protein 1)
- IGFBP2 (insulin like growth factor binding protein 2)
- IGFBP3 (insulin like growth factor binding protein 3)
- INS (insulin)
- KCNJ11 (potassium inwardly rectifying channel subfamily J member 11)
- MEN1 (menin 1)
- MIS18A (MIS18 kinetochore protein A)
- NNT (nicotinamide nucleotide transhydrogenase)
- NPY (neuropeptide Y)
- OXT (oxytocin/neurophysin I prepropeptide)
- PC (pyruvate carboxylase)
- PCK2 (phosphoenolpyruvate carboxykinase 2, mitochondrial)
- POMC (proopiomelanocortin)
- PPY (pancreatic polypeptide)
- PRL (prolactin)
- REN (renin)
- SCARNA14 (small Cajal body-specific RNA 14)
- SCT (secretin)
- SLC16A1 (solute carrier family 16 member 1)
- SLC16A7 (solute carrier family 16 member 7)
- SLC22A5 (solute carrier family 22 member 5)
- SLC25A20 (solute carrier family 25 member 20)
- SLC2A1 (solute carrier family 2 member 1)
- SLC2A14 (solute carrier family 2 member 14)
- SLC2A2 (solute carrier family 2 member 2)
- SLC2A3 (solute carrier family 2 member 3)
- SLC5A1 (solute carrier family 5 member 1)
- SLC5A2 (solute carrier family 5 member 2)
- SLC5A4 (solute carrier family 5 member 4)
- SOX3 (SRY-box transcription factor 3)
- SST (somatostatin)
- TRH (thyrotropin releasing hormone)
- XK (X-linked Kx blood group antigen, Kell and VPS13A binding protein)
